# TEROXIRONE

Organism: Homo sapiens
Source: DGIdb

Targets (5):
- AR (androgen receptor): DTC
- GMNN (geminin DNA replication inhibitor): DTC
- HSPB1 (heat shock protein family B (small) member 1): DTC
- NFE2L2 (NFE2 like bZIP transcription factor 2): DTC
- TP53 (tumor protein p53): DTC
